regulation of myelination
Danio rerio, Gene Ontology annotations

Any process that modulates the frequency, rate or extent of the formation of a myelin sheath around nerve axons.

Identifier: GO:0031641
Parent terms: is a regulation of cellular process; is a regulation of nervous system development
Regulates: regulates myelination
Child terms with annotated genes: negative regulation of myelination (1); positive regulation of myelination (6)
Aspect: biological process
Evidence codes: IEA electronic annotation; IGI genetic interaction; IMP mutant phenotype; ISS sequence or structural similarity

Genes annotated directly (7):
- fbxw7 (F-box and WD repeat domain containing 7): acts upstream of or within, IGI with ZFIN:ZDB-GENO-160715-2 PMID:26538655; IMP PMID:28855284
- csf1ra (colony stimulating factor 1 receptor, a): acts upstream of or within, IMP PMID:35713703
- ncmap (non-compact myelin associated protein): involved in, IEA
- epha4b (eph receptor A4b): acts upstream of or within, IMP PMID:29350423
- tenm4 (teneurin transmembrane protein 4): involved in, ISS
- epha4a (eph receptor A4a): acts upstream of or within, IMP PMID:29350423
- mtor (mechanistic target of rapamycin kinase): acts upstream of or within, IGI with ZFIN:ZDB-GENO-160715-2 PMID:26538655

Further genes annotated to more specific terms (4):
- abcd1 (ATP binding cassette subfamily D member 1)
- myrf (myelin regulatory factor)
- rnf10 (ring finger protein 10)
- znf16l (zinc finger protein 16 like)
